# Fibroblast, Spleen

Organism: Homo sapiens
Source: CellMarker 2.0
Tissue: Spleen
Condition: normal

Marker genes (10):
- TIMP1 (TIMP metallopeptidase inhibitor 1): experiment (PMID 34872616)
- C11orf96 (chromosome 11 open reading frame 96): experiment (PMID 34872616)
- CALD1 (caldesmon 1): experiment (PMID 34872616)
- COL4A1 (collagen type IV alpha 1 chain): experiment (PMID 34872616)
- PTGDS (prostaglandin D2 synthase): experiment (PMID 34872616)
- SPARCL1 (SPARC like 1): experiment (PMID 34872616)
- IGFBP2 (insulin like growth factor binding protein 2): experiment (PMID 34872616)
- TAGLN (transgelin): experiment (PMID 34872616)
- IGFBP7 (insulin like growth factor binding protein 7): experiment (PMID 34872616)
- CXCL13 (C-X-C motif chemokine ligand 13): experiment (PMID 34872616)

Cell Ontology: CL:0000057
Papers: geneBasis: an iterative approach for unsupervised selection of targeted gene panels from scRNA-seq. Genome biology 2021 (PMID 34872616)
